Organism: Saccharomyces cerevisiae
Source: YeastEnrichr library GO Biological Process 2018
Set type: genes annotated to a Gene Ontology biological process

Genes (18):
AI1, AI2, BI3, BI4, CBP2, CCM1, DSS1, MNE1, MRS1, MSS116, MSS18, MTF1, PET127, PET54, RPO41, RSF1, SUV3, TRZ1

Set: mitochondrial RNA metabolic process (GO:0000959)
